# cortical actin cytoskeleton organization

Organism: Arabidopsis thaliana
Source: Gene Ontology annotations
Aspect: biological process
Evidence codes: IBA biological aspect of ancestor

A process that is carried out at the cellular level which results in the assembly, arrangement of constituent parts, or disassembly of actin-based cytoskeletal structures in the cell cortex, i.e. just beneath the plasma membrane.

Genes annotated directly (3):
- GRL (transcription activator): involved in, IBA
- ARPC1A (actin-related protein C1A): involved in, IBA
- ARPC1B (actin-related protein C1B): involved in, IBA

Further genes annotated to more specific terms (3):
arpc2b, DIS1, DIS2

Identifier: GO:0030866
Synonyms: actin cortex stabilization; cortical actin cytoskeleton organisation; cortical actin cytoskeleton stabilization
Parent terms: is a actin cytoskeleton organization; is a cortical cytoskeleton organization
Child terms with annotated genes: actin cortical patch organization (3)
